Organism: Danio rerio
Source: FishEnrichr library GO Biological Process 2018
Set type: genes annotated to a Gene Ontology biological process

Genes (12):
arhgef10 arhgef10la arhgef10lb pdgfbb pfn1 pfn2a pfn2b rock1 synpo2b synpo2la synpo2lb wnt11

Set: positive regulation of actin filament bundle assembly (GO:0032233)
